# JRK (Jrk helix-turn-helix protein)

Organism: Homo sapiens
Source: ChEA3 tissue library, urinary
Content: genes co-expressed with the factor in samples of this tissue

Co-expressed genes (300):
RP11-252A24.2, NUTM2B, CROCCP2, RP1-283E3.4, ZNF839, TRMT44, HAPSTR1, VDAC1P8, POLR1HASP, C20orf204, BMS1P2, AC002429.5, GTF2IP12, ZNF778, NKAPP1, PARGP1, NUTM2D, NBPF1, SUGT1, PDPK2P, LRRC37BP1, GHRL, BEND3P3, TIMM23B, KIAA1614,
SLC71A3P, PPP2R2D, CHRNB2, SPDYE15, ZNF518A, RP11-43F13.1, LIMD1, MRPS31P5, RP11-574K11.31, RP3-449O17.1, ALX3, CCDC180, RP11-15H20.8, CSNK1G1, SLX4, RP11-295P9.13, TIRAP, SSUH2, ZNF761, RP11-100G15.12, CROCCP3, AF011889.5, STRIP1, RP11-69H7.2, SUGT1P3,
INSL6, SDHAP1, ZNF718, GUCY2C, ADAT1, AC006116.20, SPDYE1, TRIM17, RP13-726E6.2, ZBTB32, UBE2Q2P1, ZNF550, CC2D2B, NFATC3, ALG10, RP11-6B6.3, TAS2R12P, LINC00680, ZNF596, DET1, CHFR, AC007875.2, PKD2L2, FAM86B1, SERHL2,
RP11-697N18.3, ZNF154, TPTEP1, WASHC2EP, RAB40A, PGA4, CSPG4P10, FDPSP7, RAB40AL, DIS3L2, KRTAP5-11, CICP14, PDPK1, RPL23AP51, PFN1P8, SMIM8, LINC01347, ZBTB45P1, XX-FW81066F1.2, PGA5, TAOK1, HNRNPA1P62, KIF27, RP11-274B21.12, NBPF3,
AC093642.5, IQCH, LRRC37A17P, RP11-407P15.1, RP11-458D21.5, MISFA, GUSBP2, SPDYE5, PFN1P4, VENTXP6, ADAMTS7P4, ZFP90, AC005154.7, UBXN8, RP11-403I13.9, RP11-84A14.6, GLUD1P3, ZC3H10, AC016582.2, OR2A1, PRSS51, BMS1P4, BMS1P7, FAM86HP, MLYCD,
AC130709.1, MKRN3, ACKR5, POM121L9P, PKD1L3, ZNF337, CEP164P1, CYP2G1P, ADAM20P1, CARD14, PDXDC1, TMEM231, AC007272.3, OR52V1P, NR2E3, BMS1P21, LMO7DN, ENPP7P1, CTD-2285G11.1, RP11-505K9.4, RP11-301M17.1, RP11-236F9.2, ZC3H12B, MRPL35P3, ZNF133,
RP5-937E21.8, SRP54-AS1, RP11-508N22.9, NUTM2A, PFN1P3, CTD-2666L21.1, RPS3AP34, RRN3P3, TBC1D26, TPTE2P6, LINC00674, AGAP4, TANGO6, RP11-74M13.5, CR848007.2, FBXL13, CCDC196, VPS11, RP11-885B4.2, AP002884.2, RP11-343C2.9, AGAP13P, PGBD4P3, GAPDHS, RP11-119D9.4,
KRT18P12, SIGLEC22P, LGALS9DP, STPG4, RP4-614O4.11, CTD-2313N18.7, H3P4, RP11-146B14.1, EEF1DP2, RP11-193F5.4, ESRRAP2, IDSP1, SUGT1P1, KLRA1P, KRT18P7, RP11-522B15.6, RP11-345P4.6, AGAP5, RP11-134E15.1, AC213203.1, ANTXRLP1, LINC00431, RP11-119F19.4, RP11-369J21.13, DEFB109D,
DCP1A, MBL1P, PPP1R2P1, AC068279.3, RP11-73B2.6, ZNF705EP, AC090958.5, ZNF286B, TRGV1, RP11-77K12.5, RP11-157L3.6, AC018735.1, CLCP1, FAM90A12, SULT1A3, HEATR4, ERVFRD-1, FAM187B2P, RP11-419C5.2, RP11-6L6.2, HMGN2P28, APOBEC3F, CCL27, SIGLEC16, TRIM26BP,
RP11-474N8.9, RCL1, AC004381.8, RP11-402G3.5, ACYP2, GPR79P, ANKRD62P1, RP3-511B24.5, RP3-465N24.5, OR52H2P, RP11-402G3.3, CCDC192, RP11-795F19.5, NBPF12, RP11-403F21.4, AC055876.1, BRD3OS, ANOS2P, TEN1-CDK3, BEAN1, RP11-495P10.10, CYP4F29P, RP11-23J9.6, RP11-586K12.13, HNRNPA1P7,
RP11-382B18.5, WASHC2FP, RP11-23J9.7, CSPG4P11, GJA9, RP11-141C7.5, RP11-58C22.1, ADAD2, ZNF137P, AC018804.6, OR5AH1P, RNASE3, RP11-605P22.1, ULK4P2, SPTLC1P1, TMEM191C, HMGN2P27, AC023908.1, C14orf180, CYP4F25P, C10orf143, RP5-875O13.6, MIPEPP3, FAM238A, RP13-210D15.4,
LRRC37A6P, TEX21P, TEX12, AC144568.4, FBXW8, CLDN34, ZNF705A, SMURF2P1, RPS10P2, TCTN2, GLUD1P6, AGAP10P, TSSK2, RP11-262H14.11, OR6E1P, RP11-424E7.6, ZNRF2P2, IQCC, KDM8, TRGV3, GLUD1P2, ADAM21, RP11-113D6.10, OR51K1P, SLC44A3-AS1
